Organism: Caenorhabditis elegans
Source: WormEnrichr library GO Biological Process 2018
Set type: genes annotated to a Gene Ontology biological process

Genes (62):
- aha-1 (Aryl hydrocarbon receptor nuclear translocator homolog)
- bro-1 (Core-binding factor subunit beta homolog bro-1)
- ccct-1 (Coiled-coil and C2 domain-containing protein 1-like)
- ceh-20 (Homeobox protein ceh-20)
- ceh-21 (Homeobox protein ceh-21)
- ceh-22 (Homeobox domain-containing protein;Homeobox protein ceh-22)
- ceh-24 (Homeobox protein ceh-24)
- ceh-27 (Homeobox domain-containing protein)
- ceh-28 (Homeobox protein ceh-28)
- ceh-30 (Homeobox protein ceh-30)
- ceh-31 (Homeobox protein ceh-31)
- ceh-36 (Homeobox protein ceh-36)
- ceh-37 (Homeobox domain-containing protein;Homeobox protein ceh-37)
- ceh-38 (Homeobox protein ceh-38;One cut domain family member)
- ceh-39 (Homeobox protein ceh-39)
- che-1 (C2H2-type domain-containing protein;Transcription factor che-1)
- clk-1 (NADPH-dependent 3-demethoxyubiquinone 3-hydroxylase, mitochondrial)
- cyn-2 (Peptidyl-prolyl cis-trans isomerase 2)
- dpff-1 (Zinc finger protein dpff-1)
- dpy-22 (Mediator of RNA polymerase II transcription subunit 12)
- fos-1 (Transcription factor fos-1)
- gtf-2H4 (General transcription factor IIH subunit 4)
- hif-1 (Hypoxia-inducible factor 1;PAS domain-containing protein)
- his-38 (Histone H4)
- klf-1 (Kruppel-like factor 1)
- klf-2 (Kruppel-like factor 2)
- klf-3 (Kruppel-like factor 3)
- klu-1 (C2H2-type domain-containing protein)
- klu-2 (C2H2-type domain-containing protein)
- mab-3 (Protein male abnormal 3)
- mab-5 (Homeobox protein mab-5)
- mcrs-1 (FHA domain-containing protein)
- mdt-10 (Mediator of RNA polymerase II transcription subunit 10)
- mdt-17 (Mediator of RNA polymerase II transcription subunit 17)
- mdt-18 (Mediator of RNA polymerase II transcription subunit 18)
- mdt-19 (Mediator of RNA polymerase II transcription subunit 19)
- mdt-20 (Mediator of RNA polymerase II transcription subunit 20)
- mdt-21 (Mediator of RNA polymerase II transcription subunit 21)
- mml-1 (BHLH domain-containing protein;Protein WBSCR14 homolog)
- mog-7 (GCF C-terminal domain-containing protein)
- nfx-1 (Transcriptional repressor NF-X1 homolog)
- nhr-23 (Nuclear hormone receptor family member nhr-23)
- nhr-25 (Nuclear hormone receptor family member nhr-25)
- nhr-258 (Nuclear Hormone Receptor family)
- nhr-38 (Nuclear receptor domain-containing protein)
- nhr-6 (Nuclear hormone receptor family member nhr-6)
- nhr-8 (Nuclear hormone receptor family member nhr-8)
- pal-1 (Homeobox protein pal-1)
- phf-10 (PHD finger protein 10;PHD-type domain-containing protein)
- prdx-2 (Peroxiredoxin prdx-2)
- ref-1 (Regulator of fusion ref-1)
- sdc-1 (C2H2-type domain-containing protein;Zinc finger protein sdc-1)
- sdc-2 (Sex determination and dosage compensation protein sdc-2)
- sdc-3 (Zinc finger protein sdc-3)
- sem-4 (Spalt-like protein sem-4)
- skn-1 (BZIP domain-containing protein;Protein skinhead-1)
- sma-3 (Dwarfin sma-3)
- sma-6 (Serine/threonine-protein kinase receptor sma-6)
- sys-1 (Beta-catenin homolog sys-1)
- unc-30 (Homeobox domain-containing protein;Homeobox protein unc-30)
- wnk-1 (Serine/threonine-protein kinase WNK)
- ztf-3 (C2H2-type domain-containing protein)

Gene set: tir-1
